LOW MYOPIA VS HYPEROPIA
Homo sapiens, Enrichr library GWAS Catalog 2025

Set type: genes mapped to variants associated with a trait
Resource: https://www.ebi.ac.uk/gwas

Genes (9):
- BMP3 (bone morphogenetic protein 3)
- GJD2 (gap junction protein delta 2)
- GOLGA8B (golgin A8 family member B)
- KAZALD1 (Kazal type serine peptidase inhibitor domain 1)
- LAMA2 (laminin subunit alpha 2)
- LRRC4C (leucine rich repeat containing 4C)
- PRSS56 (serine protease 56)
- RASGEF1B (RasGEF domain family member 1B)
- RORB (RAR related orphan receptor B)
